Disease: developmental and epileptic encephalopathy 81
Species: Homo sapiens
Database: Rat Genome Database disease ontology annotations
Description: A developmental and epileptic encephalopathy characterized by onset in the first days or months of life of severe refractory seizures, little developmental progress, cerebral atrophy, impaired myelination, thin corpus callosum, and progressive leukoencephalopathy that has material basis in homozygous or compound heterozygous mutation in the DMXL2 gene on chromosome 15q21.2.
Identifier: DOID:0112217
Synonyms: DEE81; early infantile epileptic encephalopathy 81; EIEE81
Parent terms: is a early infantile epileptic encephalopathy; is a autosomal recessive disease; is a developmental and epileptic encephalopathy
Evidence codes: IAGP association of genotype and phenotype

Genes annotated directly (1):
- DMXL2 (Dmx like 2): IAGP from ClinVar; IAGP from OMIM; IAGP from ClinVar PMID:25741868; 1 more
